# histone H3K36me2/H3K36me3 demethylase activity

Organism: Canis lupus familiaris
Source: Gene Ontology annotations
Aspect: molecular function
Evidence codes: IEA electronic annotation

Catalysis of the removal of a methyl group from a tri- or a dimethyl-lysine residue at position 36 of the histone H3 protein. This is a dioxygenase reaction that is dependent on Fe(II) and 2-oxoglutarate.

Genes annotated directly (1):
- KDM4A (lysine demethylase 4A): enables, IEA

Identifier: GO:0140681
Synonyms: histone H3-tri/dimethyl-lysine-36 demethylase activity
Parent terms: is a histone H3K36 demethylase activity
